Organism: Homo sapiens
Source: Enrichr library Elsevier Pathway Collection
Set type: genes taking part in a curated pathway
Resource: http://www.transgene.ru/disease-pathways/

Genes (16):
HPD DDC FAH DBH OCA2 QDPR HGD GSTZ1 DCT PAH TH TAT TYRP1 PNMT SLC45A2 TYR

Gene set: Disorders of Phenylalanine and Tyrosine Metabolism
